# colitis

Organism: Homo sapiens
Source: DISEASES (Jensen lab), knowledge channel; confidence from 1 to 5

An inflammatory bowel disease that involves inflammation located in colon.

Genes annotated directly: confidence 5, MedlinePlus (6):
ABCB1 IL10RA IL10RB IL23R IRF5 PTPN2

Identifier: DOID:0060180
Synonyms: colitides
Parent terms: is a inflammatory bowel disease; is a colonic disease
Child terms with annotated genes: ulcerative colitis (6)
